Cell type: Microglial cell, Brain, Glioma
Species: Mus musculus
Database: CellMarker 2.0
Cell Ontology: CL:0000129
Papers: Single-cell RNA sequencing reveals functional heterogeneity of glioma-associated brain macrophages. Nature communications 2021 (PMID 33608526)
Tissue: Brain
Condition: Glioma

Marker genes (1):
- Tmem119 (transmembrane protein 119): experiment (PMID 33608526)
